GO term: intramolecular hydroxytransferase activity
Species: Arabidopsis thaliana
Database: Gene Ontology annotations
Description: Catalysis of the transfer of a hydroxyl group from one position to another within a single molecule.
Identifier: GO:0050486
Synonyms: intramolecular transferase activity, transferring hydroxy groups
Parent terms: is a intramolecular transferase activity
Child terms with annotated genes: isochorismate synthase activity (2)
Aspect: molecular function
Evidence codes: IMP mutant phenotype

Genes annotated directly (1):
- IIL1 (isopropyl malate isomerase large subunit 1): enables, IMP PMID:19493961

Further genes annotated to more specific terms (2):
EDS16, ICS2
